# carboxylic acid biosynthetic process

Organism: Escherichia coli K-12
Source: Gene Ontology annotations
Aspect: biological process
Evidence codes: IEA electronic annotation

The chemical reactions and pathways resulting in the formation of carboxylic acids, any organic acid containing one or more carboxyl (-COOH) groups.

Genes annotated directly (3):
- pabC (aminodeoxychorismate lyase): involved in, IEA
- ilvE (branched-chain-amino-acid aminotransferase): involved in, IEA
- kdsA (3-deoxy-D-manno-octulosonate 8-phosphate synthase): involved in, IEA

Further genes annotated to more specific terms (177):
cysM, pabA, asnA, hisA, alaA, folA, metB, hisH, argH, hisI, hisD, glnA, trpE, ilvH, argA, tyrB, fabZ, aroB, aroE, gnsB, trpD, bidA, selD, ilvB, metE,
proC, birA, gph, ilvD, ilvC, aroF, dadX, acpH, puuA, alr, fabA, putA, yhfS, ubiC, trpB, thrB, leuC, accA, avtA, serC, aroG, argD, mhpE, metL, hemD,
asd, kdsB, argG, fabB, thrL, fabR, ilvN, aroC, gdhA, nadA, ltaE, aroL, dapB, proB, trpA, ackA, carB, accC, ygeY, dapA, trpC, serA, cysB, waaA, cbl,
fabH, metF, asnB, wcaB, tdh, plsX, panD, bioB, accB, astC, alaC, hisL, folC, metA, pheA, panC, bioD, bioC, leuD, bioH, pta, argB, argF, lpxP, ilvA,
cysJ, panB, hisB, pabB, cysI, tyrA, bioA, thrC, fabG, usg, lysC, aroD, dapD, glyA, gcl, cysE, ydiB, bioF, gltB, serS, ilvM, yedP, panE, aroA, lysA,
ilvL, aspC, argE, ilvI, mmuM, panZ, leuB, hisF, gltD, hisG, folM, hisC, fabD, ybiB, proA, nudB, serB, selA, ugd, lipB, hemE, cysZ, fabI, dapF, carA,
MadA, aroK, argC, cysK, dapE, argR, leuL, acpS, lpxM, ivbL, lipA, lysR, aroH, ygeW, folP, leuA, cfa, acpT, thrA, acpP, lpxL, fabF, argI, kdsD, accD,
gutQ, metH

Identifier: GO:0046394
Synonyms: carboxylic acid anabolism; carboxylic acid biosynthesis; carboxylic acid formation; carboxylic acid synthesis
Parent terms: is a carboxylic acid metabolic process; is a small molecule biosynthetic process
Child terms with annotated genes: sulfur amino acid biosynthetic process (19); UDP-glucuronate biosynthetic process (1); alanine biosynthetic process (6); uroporphyrinogen III biosynthetic process (2); serine family amino acid biosynthetic process (17); aromatic amino acid biosynthetic process (30); branched-chain amino acid biosynthetic process (21); keto-3-deoxy-D-manno-octulosonic acid biosynthetic process (4); dicarboxylic acid biosynthetic process (30); mannosylglycerate biosynthetic process (1); monocarboxylic acid biosynthetic process (45); proteinogenic amino acid biosynthetic process (105); non-proteinogenic amino acid biosynthetic process (14)
